delayed myelination
Homo sapiens, Harmonizome dataset HPO Gene-Disease Associations

Delayed myelination. (Human Phenotype Ontology, HP_0012448)

Link: http://compbio.charite.de/hpoweb/showterm?id=HP:0012448
Set type: phenotype
Association: gene-phenotype associations by mapping disease genes to disease phenotypes
Measurement: association by data aggregation

Genes (38):
ACY1, AHDC1, ARNT2, ASNS, ASXL1, BMP4, CLP1, COX7B, D2HGDH, DHFR, ELOVL4, ERCC6, FBXL4, FOXG1, GCDH, GFM1, GLYCTK, GNAO1, IER3IP1, MMUT, MRPS22, NGLY1, PEX7, PIGA, RBM8A,
SEPSECS, SHANK3, SLC16A2, SLC25A1, SLC25A22, SLC35A2, SLC6A8, STAMBP, TAF2, TBC1D24, UPB1, ZC4H2, ZNF335
